Organism: Homo sapiens
Source: miEAA, NPInter mature

microRNAs (37):
- hsa-miR-582-3p
- hsa-miR-106a-3p
- hsa-miR-495-3p
- hsa-miR-302e
- hsa-miR-455-3p
- hsa-miR-454-3p
- hsa-miR-129-5p
- hsa-miR-106b-3p
- hsa-miR-3666
- hsa-miR-373-3p
- hsa-miR-526b-3p
- hsa-miR-301b-3p
- hsa-miR-520b-3p
- hsa-miR-130b-3p
- hsa-miR-520e-3p
- hsa-miR-301a-3p
- hsa-miR-520d-5p
- hsa-miR-33a-3p
- hsa-miR-302d-3p
- hsa-miR-33b-3p
- hsa-miR-20b-3p
- hsa-miR-5688
- hsa-miR-372-3p
- hsa-miR-520c-3p
- hsa-miR-369-3p
- hsa-miR-519d-3p
- hsa-miR-374c-5p
- hsa-miR-93-3p
- hsa-miR-3118
- hsa-miR-302b-3p
- hsa-miR-218-1-3p
- hsa-miR-4295
- hsa-miR-425-5p
- hsa-miR-520a-5p
- hsa-miR-302a-3p
- hsa-miR-130a-3p
- hsa-miR-134-5p

microRNA set: RP1-251M9.2
